ZNF596 (zinc finger protein 596)
Homo sapiens, ChEA3 tissue library, breast

Content: genes co-expressed with the factor in samples of this tissue

Co-expressed genes (299):
FAM221A NAP1L6P HAMP FUT1 CD160 LRRC37A5P CH17-60O17.11 IGHVII-44-2D CFAP97D1 AP006285.1 AP006285.2 RP11-1109M24.14 RP4-701O16.5 ZBTB8B RP11-429P3.2 ENPP6 SLC22A20P ZNF567 LILRA5 CTD-2568A17.1 PABIR3 TAS2R4 DEPDC4 RP5-961K14.2 ASB11
RP11-208P4.1 MYL10 GTPBP10 HSPE1P10 HSCB LCA5L LMNTD1 ZNF321P MRLN IZUMO2 TSSC2 VPS33B ZNF273 RP11-820K3.3 TUNAR ZNF791 ST8SIA5 CTC-539A10.7 RP11-307A17.2 ORC2 ECD HSFY1 TIMM23B AS3MT AMDHD1
TBPL2 MORN4 DIRAS2 TCF23 BRDT CRIPTO PRR23C CRIPTO3 ZNF724 MSANTD1 AIRE BBS5 RP5-1198O20.5 FOXL2NB SCN10A SEC11A AC026248.1 LRTOMT ELOCP33 POLR2D GIMAP1 RP11-266L9.1 ZNF483 RP11-551L14.4 NCR2
RP11-58E21.1 C20orf144 DNAJA1P6 CA14 SETDB2 ZNF726 CTD-2192J16.17 CLUHP10 IGHVII-20-3 SUGT1P3 TAF8 UBE2Q2P2 TAS2R43 NDE1P2 SLC25A15P4 LRRC19 FDXACB1 OR7D2 DHODH AC025335.1 ARHGAP42P5 AC019109.1 RP11-321E2.2 VNN3P AC063976.7
AIMP1P1 ESYT3 IL4 AP000641.1 ESRRAP2 RP11-688D15.2 AC016712.1 RYR3 CALN1 DLEU1 ZNF716 OR56A4 RP11-673D15.8 SPACA6 ZNF725P FRG2EP RP11-77H9.1 SEPSECS AKR1B1P8 SCIMP RPS7P9 RP11-616M22.10 RP11-79P5.10 PAPOLG OR2L8
GAB4 TRAV15 ATP1A4 RIPK3 AP000936.5 RP5-935K16.2 AC004854.5 PTP4A1P7 CSNK1A1P3 AE000659.41 HNRNPA3P12 AC073135.3 SPIN2A ATP6V1G1P7 MAS1LP1 XXBAC-BPG13B8.11 RP11-193H5.9 MRPL50P1 NDUFA5P9 OR9I3P NKAPP1 DHRS4 GABRG3 RNASE10 UPRT
ZNF847P CT476828.11 CT476828.22 BOLA2P2 RP11-809N15.3 KRT18P33 RP6-22P16.1 AC079448.1 NRXN3 RP11-762H8.2 FRG2C OTUD6A NMNAT1 HTR3B ZNF583 MYT1L BNIP3P28 OR10D4P AL137860.1 ZNF253 CFAP68 RP3-509I19.1 PCDH11Y UBE2L5 AL354828.2
KRTAP9-6 RP11-641C17.2 RP11-193H5.7 AC114812.9 SLC26A8 RP11-365F18.3 FAM178B HMGN2P11 AC009967.3 KRT18P6 ST13P15 FBLN7 SPMIP8 GYPE GUSBP5 DACT3 RPL23AP87 TLL2 TBC1D24 RFTN2 RP11-170L3.7 FCAR ZNF799 KRT18P7 ARMS2
ZNF566 MTCO3P21 AC074019.2 DUSP19 C19orf25 BNIP3P37 RTN3P1 TSLIG3C CIBAR1P2 ACSBG1 RP11-124D2.7 CH17-164J11.1 TYW5 SYF2P2 RP11-310N16.1 C1QA PRKY ZNF843 ABCB5 INSL6 RNGTTP1 RNF11P2 CATSPER2 SPIN2B RP11-301G23.1
RP11-302B13.5 SMIM8 ACTG1P9 PADI6 AP4S1 RRAS UNC45B PSMD10P2 FBXO40 RAB42 HYKK COQ6 POTEH LINC02210 PLD6 RARRES2P11 UQCRHL SLC71A3P PSPN HMGB1P39 GAPDHP50 RP11-270F18.2 MOBP DISC1 PLA2G4C
FRG2B PRDM7 PTGES3L RP11-586D19.1 AC136352.3 HSPE1P27 SPIRE2 AC078899.3 ZNF620 MTND4P30 TANGO2 FNBP4 TMEM116 RP1-296G17.3 RP11-763B22.11 LINC03042 PNLIP NPFFR1 OR5AP2 RGS13 FAM229B AC136289.1 KRT18P51 MAGEB6 ZKSCAN7
C2orf81 MTCYBP14 CTD-2547L16.3 RP11-231P20.2 ZIM3 CERS5 CCR4 RP11-111M22.2 ZRANB3 ZNF835 IMMP1L POLN CNBD2 ZNF283 RP11-44D5.1 CCDC38 ART4 PIGB SLC25A21 RP11-359H18.2 LRRC34 TERB1 NLRP12 RPS6P20
